Organism: Mus musculus
Source: MSigDB 2026.2.Mm, Mammalian Phenotype Ontology

Members (46):
Cav3 Morf4l1 Cmtm3 Rbpj Ncoa6 Myh6 Notch1 Ryr2 Bin1 Prickle1 Csrp3 Hey2 Cav1 Ppp1r13l Htr2b Dmd Vcam1 Srsf10 Abi1 Tk2 Fgfr2 Grk2 Erp44 Igf2r Fam120b
Hif1a Foxh1 Adm Pepd Fxr1 Foxm1 Des Foxp1 Sall4 Nf1 Pdgfrb Abl1 Mybpc3 Tnnc1 Nkx2-5 Aars1 Xirp2 Tgm2 Ecsit Actc1 Calcrl

Set: MP_DISORGANIZED_MYOCARDIUM
derangement of the patterned architecture of the myocardium
Exact source: MP:0002190
